ANO8 (Homo sapiens): relations recorded in curated interaction databases

ANO8 interacts with ADRA1A (IntAct/BioGRID) [PMID 28298427]; ATP2A1 (BioGRID) [PMID 34079125]; COQ9 (IntAct/HPRD) [PMID 16169070]; EMD (BioGRID) [PMID 34079125]; HNRNPH1 (BioGRID) [PMID 26760575]; HNRNPL (BioGRID) [PMID 28611215]; OTULINL (BioGRID) [PMID 31056421]; SEC61B (BioGRID) [PMID 34079125]; SSR1 (BioGRID) [PMID 34079125]; TOP3B (BioGRID) [PMID 35748872].